CABP1
Homo sapiens, miEAA, miRTarBase mature

microRNAs (2):
hsa-miR-124-3p, hsa-miR-335-5p
